# GO0060263 regulation of respiratory burst

Organism: Homo sapiens
Source: miEAA, miRWalk GO mature

microRNAs (10):
hsa-miR-142-3p, hsa-miR-155-5p, hsa-miR-122-5p, hsa-miR-30c-5p, hsa-miR-215-5p, hsa-miR-101-3p, hsa-miR-193b-3p, hsa-miR-194-5p, hsa-miR-192-5p, hsa-miR-652-3p
